GO term: negative regulation of protein-containing complex assembly
Species: Rattus norvegicus
Database: Gene Ontology annotations
Description: Any process that stops, prevents, or reduces the frequency, rate or extent of protein complex assembly.
Identifier: GO:0031333
Synonyms: down regulation of protein complex assembly; down-regulation of protein complex assembly; downregulation of protein complex assembly
Parent terms: is a regulation of protein-containing complex assembly; is a negative regulation of cellular component organization
Regulates: negatively regulates protein-containing complex assembly
Child terms with annotated genes: negative regulation of RNA polymerase II transcription preinitiation complex assembly (2); negative regulation of protein polymerization (70); negative regulation of protein oligomerization (3); negative regulation of integrin activation (3); negative regulation of SNARE complex assembly (4); negative regulation of podosome assembly (1); negative regulation of AIM2 inflammasome complex assembly (1); negative regulation of non-canonical inflammasome complex assembly (1); negative regulation of nodal receptor complex assembly (1); negative regulation of NLRP3 inflammasome complex assembly (17); negative regulation of formation of translation preinitiation complex (1); negative regulation of ripoptosome assembly involved in necroptotic process (2); negative regulation of death-inducing signaling complex assembly (2); negative regulation of VCP-NPL4-UFD1 AAA ATPase complex assembly (1); negative regulation of Wnt-Frizzled-LRP5/6 complex assembly (1); negative regulation of shelterin complex assembly (1); negative regulation of beta-catenin-TCF complex assembly (2); negative regulation of apoptosome assembly (2); negative regulation of clathrin coat assembly (1)
Aspect: biological process
Evidence codes: IDA direct assay; IEA electronic annotation; IMP mutant phenotype; ISO sequence orthology; ISS sequence or structural similarity

Genes annotated directly (9):
- Cldn7 (claudin 7): involved in, IDA PMID:19276185
- Clu (clusterin): involved in, ISS (has output BAK complex); ISO
- Crbn (cereblon): involved in, IDA PMID:16045448
- Eif4ebp1 (eukaryotic translation initiation factor 4E binding protein 1): involved in, IMP PMID:11865047
- Hspa5 (heat shock protein family A (Hsp70) member 5): involved in, ISS
- Isl1 (ISL LIM homeobox 1): involved in, IDA PMID:11043578
- Lmo4 (LIM domain only 4): acts upstream of or within, ISO | involved in, ISO
- Stxbp1 (syntaxin binding protein 1): involved in, IDA (has input Stx1a; has input Stx1b) PMID:12093152
- Xaf1 (XIAP associated factor 1): involved in, IDA PMID:18485100

Genes annotated directly: involved in, IEA; ISO (10):
Aida, Cryab, Ctnnbip1, Nop53, Oprd1, Riok3, Sorl1, Sost, Tfip11, Tmc8

Genes annotated directly: acts upstream of or within, ISO (5):
Psen2 Akain1 Dnajc15 Gba1 Lcmt1

Genes annotated directly: involved in, ISO (14):
Ulk1, Pex5, Ddx3x, Gsk3b, Prkcz, Ep300, Src, Cdc42, Hsf1, Svip, Hdac6, Ift54, Lamp2, Raf1

Further genes annotated to more specific terms (112):
Dact1, Arfgef1, Tlr2, Dyrk1a, Lmod1, Scin, Mir17, Inpp5j, Rpl13a, Bbs4, Sox9, Flii, Irgm, Ssh2, Eps8, Hmgb1, Zfp827, Csnk1a1, Tmod2, Tubb3, Fbxl2, Syt11, Capza3, Nlrc3, Tpm1,
Ssh1, Tubb5, Twf2, Lmod3, Sirt2, Dkk1, Gsn, Abhd8, Jam3, Vil1, Hspa8, Ptger4, Trem2, Kank3, Map3k7, Tmod1, Cyrib, Trim65, Jmjd6, Pfn2, Twf1, Ogt, Snca, Tmod3, Rdx,
Slit2, Prkcd, Tbcd, Capza1, Trim11, Add1, Stmn1, Capza2, Trim31, Mapre1, Vps35, Park7, Arhgef2, Svil, Add3, Kank4, Sgk1, Cptp, Tmod4, Tmsb15b2, Arhgef7, Trim9, Eml2, Avil, Capg,
Tmsb4x, Lefty1, Hip1r, Prrt2, Mir106a, Add2, Tubb4b, Fam120a, Fkbp4, Cdh5, Nol3, Pecam1, Mefv, Capzb, Kank1, Myadm, Fhod3, Zdhhc12, Capn1, Map2, Vill, 4933400A11Rik, Clip3, Znfx1, Kif14,
Abhd17a, Vdac2, Ankrd27, Kank2, Stmn2, Birc2, Ssh3, Tubb4a, Mkks, Tubb6, Thra, Lmod2
